positive regulation of long-term neuronal synaptic plasticity
Sus scrofa, Gene Ontology annotations

A process that increases long-term neuronal synaptic plasticity, the ability of neuronal synapses to change long-term as circumstances require. Long-term neuronal synaptic plasticity generally involves increase or decrease in actual synapse numbers.

Identifier: GO:0048170
Synonyms: up regulation of long-term neuronal synaptic plasticity; up-regulation of long-term neuronal synaptic plasticity; upregulation of long-term neuronal synaptic plasticity
Parent terms: is a regulation of long-term neuronal synaptic plasticity; is a positive regulation of neurogenesis
Aspect: biological process
Evidence codes: IBA biological aspect of ancestor; IEA electronic annotation

Genes annotated directly (4):
- FMR1 (Fragile X messenger ribonucleoprotein 1): involved in, IBA
- FXR1 (FMR1 autosomal homolog 1): involved in, IBA
- FXR2 (FMR1 autosomal homolog 2): involved in, IBA
- NEURL1 (neuralized E3 ubiquitin protein ligase 1): involved in, IBA; IEA
